# DFCI024

Organism: Homo sapiens
Source: Harmonizome dataset CCLE Cell Line Gene Expression Profiles
Set type: cell line
Association: gene-cell line associations by differential expression of gene across cell lines
Measurement: gene expression by microarray

cell line derived from lung (Cancer Cell Line Encyclopedia)

High expression (1069):
SPX, SEBOX, TMEM239, AA06, PCDHGA9, ANGPTL4, TRAV8-3, SIX5, CFAP96, SPAG7, C5AR2, SCP2D1, ACTRT2, SERPINB6, CLDND2, TGM6, PRX, PCSK4, LOC151174, HTR1A, PNMA3, GRK1, NKX3-2, ZNF8, PINK1,
FBXO45, CLCNKB, RTEL1, LRRC43, NOS2, CRYBB3, TEX13B, ALX4, HDAC10, KCNK16, FBXO46, LOC653160, POFUT2, WWC2-AS2, PRPF40B, LINGO3, LOC100507391, SLCO4A1, KIRREL3-AS3, EVI5L, ZNF524, ACP4, CIMAP1B, ANKRD24, TAS2R3,
S100A13, LOC100505774, KIFC3, VWA7, ZNF76, DGCR5, ZNF587, LINC01547, NLRP6, H1-6, RBBP8NL, SYNGAP1, CD14, PNPLA5, ADAMTS13, GNAT1, COL20A1, CIMAP1D, SLC22A6, ZNF683, CYP2A7, ITGA10, IGFALS, OXER1, CDRT15L2,
SHBG, GAS2L2, SLC5A8, EHBP1, ABCC1, KCNQ1DN, FAM162A, ANKRD52, NACC1, ARSA, LOC100128374, MORN1, TYRO3P, NIBAN2, CSNK1E, B4GALT2, NR5A1, YWHAH-AS1, PRR35, TAB1, SIK1, SSTR3, RPUSD1, HIGD1B, IL27,
CFAP157, PCDHA10, TBC1D8, CACNG1, KIAA1614, LRRC71, MPV17L, NLRP13, CYP11B2, LRFN4, DSCR4, KMT5C, MT4, LINC02878, PRLH, OR10H1, SEMA6C, NR4A1, PSD, MIGA1, TMPRSS6, CIITA, FNDC8, MTHFD2L, LOC100130987,
SLC6A17, MPPED1, A4GALT, MRGPRG-AS1, TCAP, FZD10, KCNK4, KRT78, RSPO1, KLK14, CCL21, BORCS6, MOBP, SCUBE1, CACNG6, CACNA1F, REG3G, LOC100506403, GSK3A, NYX, IGHV1-46, NDUFA3, DNAH1, OR1I1, GJC2,
IL34, STAB2, DSCR10, XCR1, PRKACG, DKKL1, HK2, RASGEF1A, GRM4, VKORC1, LOC100652999, DPM3, IFNGR2, RTEL1-TNFRSF6B, LVRN, IL25, BRME1, SPACA4, GAL3ST2, TPSD1, GALR3, LOC401442, ACOT13, PSKH2, OR1A1,
ZNF843, KHDC3L, LOC284080, MTFR1L, CCDC9, AVPR2, HHLA1, AOC4P, PER1, HAPLN2, LINC01599, CST8, PDCD1, TSSK3, RNF151, SPATA3, BMP10, CHRNG, GOLGA3, LOC283335, LHB, OR52D1, TAMALIN, SPTBN4, PNMA8B,
ZNF419, TUB, IGHV4-34, VWA5B1, ISLR2, WTIP, HMGA1P4, POM121L12, PSPN, CD55, SMIM26, KCTD17, SUPT5H, GPT, FBXO6, KYNU, IQSEC2, ANKRD37, BPIFA3, ZNF444, ASB10, SCGB1C1, GPR45, FBP2, MZF1,
LOC100506858, PERM1, PPTC7, KRT3, MPST, MFSD6L, DIPK2B, KRT85, TMEM105, KRTAP11-1, ZC3H11A, MUCL1, CRYGA, OR1F1, OR3A3, PRDM11, MARCO, CDCP1, C11orf86, REM1, CIROZ, PNCK, CPNE6, MAPK4, ABCG8,
CACNA1I, MYL10, C1QTNF12, SLC6A5, ZNF805, KLRC3, RNF2, APOA4, PAGE5, RHOV, APOA5, B4GALT4, CTSL, SPPL2C, BCO2, LOC100507547, SLC22A8, SPEM1, MYOG, ADM2, LENEP, NODAL, IL17F, HTR5A, PLA2G4F,
F9, AQP2, FLJ40288, PRR34, ATP8B3, PLIN2, SH2D6, ARL4D, C9orf163, RDH8, SPATA31G1, GLRX, LOC283856, GYS2, LYNX1, CDKN2A-AS1, POM121L2, CLK3, PPP1R3F, MAP3K10, PRDX5, TMEM151A, TAF12, C6orf47, SLC16A8,
SHC1, CRHR1, CABP4, LOC100507403, ARR3, PROP1, LPIN3, F11, GNRH2, ARVCF, GPIHBP1, ZNF740, HRH3, SKIC2, MEGF6, BTNL2, KIF25, KCNJ9, PYY2, DLG4, SMCP, NSUN6, IL20RB, OR7C2, KRTAP5-9,
LACRT, GPR21, PLCH2, APOL2, ZNRF4, REST, WFDC6, RHOF, PTPRH, FLJ32154, TSPO, ZNF446, CYP11B1, PLD2, TMPRSS5, CMBL, GPR62, PLEKHN1, OR8D2, ZRANB2-AS1, CIB4, IFNW1, HIP1R, P2RX4, FBXO44,
MMP28, ITIH1, EDN2, ZNF436-AS1, CAV3, USHBP1, PROZ, PTGER1, CELA3B, THSD4, HIF3A, MYBPC3, IGLV1-40, UQCC4, KCTD19, NDRG1, PPY2P, GIT1, NPFFR1, MC2R, BRK1, RIMKLB, RPL13A, DNAAF6, GET1,
SMO, DCDC2B, PLPPR2, TDP2, HGFAC, OBP2A, ARRDC2, NOL3, SLC9A5, PRRG3, PITX3, VRTN, IGLV3-10, NPHS1, SPMAP2, SERPINB1, CHMP2A, FRMD1, ACBD4, CSH2, CELF3, LCNL1, PPFIA4, C3orf22, KCTD6,
NHLRC4, ZNF281, CYP2A13, TBC1D9B, DPPA5, D21S2088E, BCAN, C20orf173, SLC25A47, FOXN4, NLGN3, FRMD8P1, CFAP74, CASP9, ERLEC1, OR51B6, PCDHGC4, SMG9, RBPJL, SLC22A7, C9orf50, MAFG, COL11A2, HSF4, RGS8,
FRMPD3, LINC00421, SLC2A3, SEPTIN12, RGR, TXN2, ATAD3B, CRYBA4, RHD, TMEM221, COQ8B, TTC32, BEST2, CREG2, ACACB, TBC1D26, CRYBB2, HMGCL, GZMM, LGI4, FGF6, MUC1, FURIN, CD300LG, LINC00029,
LOC100505570, ZBTB22, SEMA6B, PFDN2, HLA-DQB2, USP19, SCAP, CD40LG, PGBDF, PTH, COMMD6, CES4A, SHPK, ERCC1, VWA3A, SNTG1, SLPI, IQCF6, MELTF-AS1, PTCRA, TSSK6, ZNF865, TBX10, TSLIG3C, CABP5,
SFTPC, KLKB1, IGHV3-7, PWWP2B, AMER1, MTLN, CHRD, AMIGO3, KRT37, HSD17B14, KRT79, IRGC, NTN3, IGFBP1, PAQR5, VASP, ALDOC, IZUMO1, GCNT3, CYB5D2, LOC400655, JOSD1, PRAMEF12, MESP2, PYM1,
WFDC12, CCDC197, PTH2, LOC100505715, CBR1, SLC6A7, KRT19P2, MTOR, RCE1, NGB, ERCC3, PLIN5, MTA3, LOC100506790, ARMC5, LOC100506175, SNRPC, SIGLEC9, SIGLEC1, NXPH3, CST9, NPHP3-AS1, UMODL1-AS1, TPSG1, MTHFR,
NDOR1, AGRP, DUSP1, NDUFA13, CBX7, SENP3, TLCD3B, CHRNA9, TNXB, AMN, MDM2, EPHA2, DRD4, DES, TRPM5, SLC27A5, ATG12, KLK9, RGSL1, INSRR, CARTPT, ERCC6, ACADS, LINC00028, PHKA1,
LPO, CDH15, LOC100506047, CDH22, MMD2, PPP1R26, FAM170A, TMEM35B, PC, LINC00445, CD109, TDRD10, FUT5, TNNI3, UCN3, URB1-DT, LOC100507534, CEACAM4, POMK, CCDC42, CRIPT, FAM110D, RIMS4, CNTN2, ACBD6,
WDR53, ZNF646, ASPG, FTH1, HRH2, CCDC63, CYP24A1, EPN1, KCNG2, BCAT2, KCNC2, TACR2, UTS2R, IL36A, ALDOA, SLMAP, CEACAM19, ANGPT4, ALDH3A1, ZNF205, DYNC2I1, CLEC4M, PABPC1L2B, MLXIPL, IRS4,
P2RY4, SNRNP27, SEC14L3, MYL3, LOC100506585, LIM2, FLNB, OR2C1, IDH3G, FGF23, PI3, DEFA4, LORICRIN, C16orf86, GJA8, CBARP, ZSCAN1, TRARG1, APBB3, LOC171391, MADCAM1, ANKS3, CABP2, THAP3, AVP,
GDF2, DBP, BBX, PAX5, KCNQ2, ESRRB, SLC22A11, ZNF345, NFAM1, LOC284865, ADGRG2, GJD3, MYH13, NYAP1, CP, DCD, TMEM59L, LOC100630918, ITGA9, LOC339352, A1BG, LINC00574, SPINK6, TUBA8, ART5,
NCDN, TMEM235, P2RX2, MIR210HG, ADAMTSL5, DNAAF8, WDR45B, TNFRSF1A, AFAP1L1, C2CD4B, PKD2L1, ABTB2, SPRR2G, C22orf23, AHSA2P, LOC100505664, LOC100505515, CHRNE, LOC389332, KIR3DL2, KIAA0319, KIAA0319L, VN1R5, RAX2, ECH1,
GDPD2, RNPEP, CLDN10, LINC01565, GAL3ST3, PGBD3, ERVV-1, LOC100506571, PPP5C, PGLYRP1, LOC286083, HHATL, IL38, TPSAB1, SLC9A3, PIGQ, KCNA5, LINC00319, GRIN1, MOGAT1, TST, NEUROD4, LOC100129617, MECR, PROK1,
PI16, BTD, NEUROG1, CYP17A1, LOC100506813, OPN4, SLC5A3, ZNF404, PRKAA2, WNT8A, FAM187B, MIDN, NEU4, SHISA7, SLAMF9, SARDH, ENTPD2, PHLDB3, PIGY, GRM2, SLC4A9, TRBV7-3, IFNG, ADSS1, H6PD,
MTG2, ADIG, CDC73, SMIM21, FRMD8, FLYWCH2, LOC100130548, GCLC, CYP3A4, PRSS36, NPY4R, ERO1A, HAP1, CYP2W1, ACBD5, MYLK2, TRIM61, KIR3DL1, DGKD, AKR1C1, SLC22A31, CNMD, EXOC3L1, ARMC7, SYCE3,
ABHD16B, SHE, FAM20B, PLEKHG5, COL18A1-AS1, BOD1L1, TMCO2, APLN, BNIP3L, TRIM17, KIR2DL1, NMRK1, CTRC, NPRL2, PLBD1, PTP4A2, ZNF335, KCNN4, STC1, CEND1, OSTF1, PROSER3, SERPINB3, RO60, OPRD1,
MYH7B, SPG7, ADAD2, BOLA1, OR1G1, WASF2, RAB9A, CRTC1, AQP7, DNAJC1, CACNG8, NOS1, PPP3R2, COG4, SSBP4, CSH1, ABL1, SLC6A3, TMEM101, RBM12B-AS1, PSCA, OR7A17, FOXB1, KLF16, TMUB1,
WRNIP1, CCNP, PLK5, SLC26A1, TREX2, POU5F1P4, ADAD1, DEFB124, SLC4A5, ADAMTS10, RDH13, NUFIP2, RBPMS2, ELMOD3, B4GALNT2, LDHD, CDPF1, PANX2, ODAD1, APCS, KY, IGLV2-14, CT62, HDAC5, NEUROD2,
TTC9B, B4GALT1, JADE2, LMNTD2, SLC16A5, SLC6A11, PEBP4, VWA3B, LOC100507156, RSPO3, CNTFR, KCNK7, ARRDC1-AS1, NLGN2, AGFG2, EZH1, SLC34A1, ADRA2B, UBE2M, NAA80, PRMT8, S100A6, UROC1, SUSD2, POLG2,
SIDT2, ATP7A, CBY2, PHETA1, C10orf71, C1QA, C20orf96, ASMTL-AS1, PSMD8, TMEM42, GMEB1, TEX44, IGHV3-9, MCHR1, CAVIN2, SPTB, TAS1R2, PDE6A, MDGA1, LOC100506504, H2AC4, NHERF4, TNK2, FOXC1, BMP6,
SLC32A1, LUZP4, RELT, CCDC172, LRRC25, EPN2, PDHA2, ETFB, SPACA7, FERD3L, TEX13A, AGTR2, RHCG, MEPE, KRT32, TMED1, CELA1, RCOR1, CXCL9, ZNF793, SUN2, PLA2G2D, ENGASE, LOC286359, TRIM42,
SCRT1, TP53I3, ATP2A1, NME3, AKAP13, MYOZ1, HSD17B8, DTX2P1-UPK3BP1-PMS2P11, ODF4, APOBEC2, BARX2, HTT, SOHLH1, LOC440173, OXSR1, DUSP9, LGI3, SERPINB12, FBXO21, CPS1, GPR25, ZFP36, HHIPL2, DNAJC5G, USH1G,
C3orf36, AKT2, FOXL1, CCL20, BCKDHA, CSN1S2AP, ATP5F1B, CD1B, ARFGAP3, TBC1D21, NR4A2, FAM215A, SRGAP3-AS2, RBP3, BMP8A, OPA3, PRSS58, ABO, SELP, TRBV24-1, CHST6, BPHL, RNF40, CCL1, CFAP65,
SHANK1, WNK1, RPL3, FTCD, DDHD2, SLC5A5, POLD4, ASH1L, TDRG1, MYCNOS, AVPR1B, CIDEA, PCAT4, MLN, SYT15, TRIM54, CSF3, HES7, KHDC4, SERTAD2, AMHR2, GPR4, SEMA4B, TAAR8, SEC14L2,
GPR107, HCG11, MIF, WFIKKN2, AQP6, BTBD17, TMEM132C, HK3, OR51M1, CHRNB2, GAGE1, IGSF9B, SYT12, RBX1, LRTM1, NCR2, FAM133A, COLQ, YIPF2, IDI2, PGK1, GATA1, UBFD1, RSAD1, LOC100507506,
OGFR, OPRL1, PHOX2B, LINC00687, RNF126P1, TRAFD1, GIPR, NPB, DHRS7C, PRSS53, GAPVD1, MYO7A, LMTK3, TNR, SIGLEC8, ESPNL, NCK1, CD300LB, HSPA6, GLOD4, SEPTIN4, BICDL1, TARS2, CFAP45, KRTAP4-5,
AIPL1, AANAT, TSPAN16, FGA, GSG1L, KCNJ10, POU2AF2, CHRNA4, PLA2G2E, LINC00851, PAX1, SERTAD1, SPR, SLIRP-OT1, CDC42BPB, SIX2, DUOXA2, TMEM190, LRRC28, CACFD1, IGF2-AS, TNFRSF13C, PIK3R2, PACSIN1, MPC2,
HAO2, TSGA13, ZNF226, TTC36, TP53TG5, NTSR2, PRSS50, SRRM3, CMTM2, KEL, ARHGEF4, FAM168B, CTSF, C20orf144, LILRA3, AVPR1A, MNT, SPACDR, TMEM147

Low expression (642):
CREB1, POLD2, RSPRY1, OGFOD1, HIRA, FBXO28, PPP2R2D, YAE1, TTI1, GTF2F2, ZNF789, UBP1, TRAPPC1, RRP15, CIMIP6, RALA, UTP4, GET3, LCOR, PNP, VAC14, SYNPR, FERRY3, SLC4A2, ZNF557,
ASCC2, TASP1, ZNF33B, MRPL4, MRM2, ZKSCAN5, ZNF195, SF3A2, UTP25, SPRTN, ZNF317, CYP20A1, PPP2R3C, CBLL1, MAD1L1, DBR1, PSMF1, COX10, ZFYVE21, ALKBH6, RNGTT, POLR3B, NRM, SLC7A6, CKAP2,
FAM204A, TRIM11, STIP1, PLCG1, ZBTB2, ZNF124, NOM1, LY6G5B, DCLRE1C, SIAH1, CYB5R4, PDAP1, KNSTRN, RCOR3, PANK2, HAUS8, GTPBP10, GINS3, STX5, IPO4, COG2, HNRNPC, DTWD1, CDV3, PPIF,
DNTTIP2, IGLV3-25, NEDD1, TRPM7, THOC5, RHNO1, PAXIP1, GNPAT, PTPRA, EIF5, CALR, HSCB, SDCCAG8, DCLRE1B, STAG3L4, ZNF777, QTMAN, STK36, SCYL2, NCAPG2, SRP9, RAP1A, HEATR1, FKBP1A, TTF2,
ZNF644, NOP14-AS1, CFL1, ST7L, RAD51, SLC20A2, NDUFA9, ZNF620, DAAM1, TBCE, USP38, ZFP1, C1orf74, CCDC124, NIP7, NUP43, FAM149B1, ZDHHC13, WARS2, STXBP5, CTBP1-DT, MOCS3, ING3, NAA16, RABL3,
ENTPD4, NECAB1, MIA3, RANBP3, PLAGL2, SMC4, KBTBD2, ZC3H7A, TAF9B, ENTPD5, KRIT1, ARL16, CCT6B, WDR89, PARPBP, WBP4, COQ4, DGCR8, DBT, PROSER1, LOC100506489, ATP6V1B2, VCF1, TMEM260, REPS1,
TAF6, CEP43, MAGOH, GUF1, TRIR, CYCS, RBL2, HAO1, ACD, ZCCHC10, RNF6, YTHDF3, DNAJC2, CNDP2, CDK4, ASXL2, ACAD9, DNAI3, AP4B1, ZFYVE26, SAP130, CHCHD3, GOT2, TBC1D10B, PDCD2,
C5orf34, TIGD6, UBE2NL, SP2, PPHLN1, B3GALNT2, ORC6, ZDHHC6, TNPO3, RPGR, DTL, ZKSCAN1, FSAF1, FASTKD3, COPS3, HDAC2, GPATCH2, RSBN1L, AMD1, SLC30A6, EXO1, ZNF213, MSANTD2, AP5M1, ABCD3,
BCL2L13, TMEM94, CENPS, APPL2, SNRPB2, LOC100130856, ECD, FASTKD2, WDR73, TSC2, ROCK2, ATF7IP, GRK6, PLK4, TRMT61B, ZUP1, CBX3, FAM76B, RNF146, ZNF625, NR2C1, SLC25A16, RTKN2, TTLL5, LMBRD2,
IFNA1, FCF1, SPC25, SEPTIN7P2, SLC7A6OS, HAUS2, ASF1A, SNHG7, PANK1, PLK1, DNAJC30, RANBP10, QRSL1, MLF2, SARS1, PSPH, LRR1, NAA50, CNOT7, ABRAXAS1, DDX20, DARS2, MRPL30, KRT24, TPX2,
ZNF410, ZNF107, ZNF398, ABCA11P, EME1, RNF217-AS1, GEN1, ALMS1, NRF1, STRIP2, PCNA, DBNL, VPS50, CENPF, NUP54, REV3L, SELENOF, RNPC3, ZNF670, ZWILCH, ZBTB14, PICALM, DGLUCY, EXOSC10, TUBGCP3,
ZNF138, NIPA2, TDRD1, DR1, HELLS, TRIM24, POLR1F, LRRC37A3, ZNF407, NDUFAF6, BCLAF1, ZNF394, EIF3J, PLPP6, ANKRD12, SMIM7, H2AX, ABHD12, NUP133, DBF4, ABCB10, RAB3GAP2, UBE2U, SYNCRIP, C2CD3,
PRMT5, CCDC6, TRPC3, KIF11, MRPL1, AMMECR1, ZNF19, LINC00486, IQCK, CCDC39, KNL1, CHL1, MTFR2, ZSCAN29, DLD, ASPN, NSL1, CPSF3, SGO1, ERI3, KATNB1, SETMAR, DOP1A, NCOA2, GABPB1,
ZNF273, SIRAL1, ERAL1, LMNB1, BPIFB6, RBM45, TAS2R10, RBM22, STAG1, ZNF101, PURB, MEPCE, HSPBAP1, GFM1, TXNDC11, LSM5, ZNF92, RABEP1, MTFMT, AQR, CLUL1, PRKCSH, UNC80, SRSF3, EDRF1,
ZGPAT, DEPDC4, PBRM1, MPV17L2, CENPI, BANF1, ANGEL2, SELE, PGM2, SNAP29, FANCF, DCAF4, PDZD8, ZBED8L, ARHGEF26, TCP1, TOPBP1, RFC2, UBE2L3, ZNF254, B3GALT1, BROX, POC5, TMEM131L, NOP58,
ARHGAP11A, GINS1, AURKB, OAZ1, NUDT21, SLX4IP, FBXW2, RBM48, NUDT4, DDX42, SLC38A9, GPT2, BMP2K, MARCHF7, ASF1B, ESS2, WIPI2, CNST, MAML2, SRSF6, HDIP1, TEX261, NFYB, EIF2AK1, IFT88,
POLA2, SCN11A, GTF3C4, SENP6, CKLF, EEFSEC, EPC2, XRN2, RAD51AP1, SKA2, ID2, IFRD1, MAP3K7, CPSF7, PPP4R3C, DPAGT1, SNAPC5, ST7, ZNF271P, RPUSD3, ANAPC2, PI4K2B, ST20-AS1, BTBD16, HELQ,
SKA3, WDHD1, SRSF2, CLSPN, SLC71A1, ZNF202, RMC1, PRPF39, TPST2, CENPK, MCM8, SUPT7L, FBXL4, TBL1XR1, PAK1IP1, LNX1, IFT70A, TRAPPC13, ABRACL, KIF18A, R3HCC1L, MCMBP, VIPAS39, ZNF117, GNB2,
IGSF5, CENPN, ASCC3, GINS2, SLC25A46, CDCA2, TRIM78P, ZNF669, CSTF1, ZDHHC16, TRIM35, DRG1, CCSER2, ZSCAN23, RCAN2, LRRC72, TRUB1, RRN3P3, PITPNB, SECISBP2, NOC4L, TP53BP2, ZNF275, SOCS4, ENDOG,
CCT6A, ERCC6L2, CEP162, IDH3A, WDR70, PCDHB18P, MAEL, UFD1, SLC25A13, ZNF763, PIK3R1, R3HCC1, ACTL6A, RC3H2, SLC9B1, ARMH3, MED16, ZW10, SRFBP1, SLC30A7, PHTF1, SLC39A9, MPC1, TRAIP, BBIP1,
ZNF442, SPTAN1, ETV6, SNAP47, CCAR1, TENT2, DLX2, NUP160, LUC7L2, C15orf40, PRIM2, SMAD5-AS1, ARFIP2, NCAPG, INTS7, ZNF93, TMEM243, DNM3, AGR3, LMBR1, RNF32, CENPT, SHCBP1, LANCL2, MRPL52,
BAZ1A, FANCI, C4orf46, BCAS2, RNF31, LOC100506236, PEA15, EXOG, CAPN15, EIF1AD, ESCO2, RWDD3, RPS27A, HSF2, NVL, TTK, VPS33A, POP1, CD164, MRPS31, DCAF17, HGS, LOXL3, MAVS, ZSCAN21,
DPM1, MAPK1, COX7A2, METTL4, RPUSD2, FLCN, TMEM209, COPS6, TBCEL, BID, TYW1, GGPS1, RFXANK, ORC5, SLC35D4, DCTN1, CASP7, IRAK1BP1, SLC41A3, EXOC3-AS1, ABCF2, EIF3G, CCDC14, SEC61A1, LOC401068,
CFAP20, ZNF587B, SMARCB1, PDP2, UBE3C, LATS1, THEMIS, DIAPH3, HAT1, LOC286190, SFXN2, SYCP3, TENT4B, CCDC85C, TANGO2, RIF1, POLE3, NDC80, LRWD1, MEX3D, CDT1, CRADD, PARP11, DUS4L, LRP2,
MKKS, HMMR, PCYOX1L, ZNF547, ZNF713, WASHC4, FIGNL1, REDIC1, C6orf120, GPAM, KLHL26, ARHGDIA, SLC10A7, MRPL35, COMMD2, LOC100288637, DENND4A, LIN7A, TARS1, SMURF1, C12orf75, GPATCH11, SLC25A12, HNRNPD, TNKS2,
CLOCK, SMC6, ADNP, AKIRIN2, AGK, CLCC1, CLP1, LINC01465, RP9, CHD8, LRCH1, PSG11, DCAF15, COPE, RWDD1, ALG10, CKAP2L
